CHRAC1 (Homo sapiens): relations recorded in curated interaction databases

CHRAC1 interacts with ACTC1 (IntAct/BioGRID) [PMID 30021884]; ADSS2 (BioGRID) [PMID 22863883]; APP (BioGRID) [PMID 21832049]; BAZ1A (BioGRID/HPRD) [PMID 10880450, 14759371, 35271311, 35831314]; BTN3A1 (BioGRID) [PMID 33961781]; CAPN6 (IntAct/BioGRID) [PMID 28514442, 33961781]; CHMP4A (BioGRID) [PMID 22863883]; CRCP (BioGRID) [PMID 22939629]; CUTA (BioGRID) [PMID 22863883]; DCK (BioGRID) [PMID 22863883]; ELAVL1 (BioGRID) [PMID 19322201]; ESR2 (BioGRID) [PMID 29509190]; FAM9B (IntAct/BioGRID) [PMID 25416956, 31515488, 32296183]; FMO2 (BioGRID) [PMID 22242598]; FSD1 (IntAct/BioGRID) [PMID 28514442]; FZR1 (BioGRID) [PMID 33306668]; GOT1 (BioGRID) [PMID 22863883]; H2AZ1 (BioGRID) [PMID 35271311]; H2BC21 (BioGRID) [PMID 35271311]; H4C1 (BioGRID) [PMID 30804502]; H4C11 (BioGRID) [PMID 30804502]; H4C12 (BioGRID) [PMID 30804502]; H4C13 (BioGRID) [PMID 30804502]; H4C14 (BioGRID) [PMID 30804502]; H4C15 (BioGRID) [PMID 30804502].
CHRAC1 interacts with H4C16 (BioGRID) [PMID 30804502]; H4C2 (BioGRID) [PMID 30804502]; H4C3 (BioGRID) [PMID 30804502]; H4C4 (BioGRID) [PMID 30804502]; H4C5 (BioGRID) [PMID 30804502]; H4C6 (BioGRID) [PMID 30804502]; H4C8 (BioGRID) [PMID 30804502]; H4C9 (BioGRID) [PMID 30804502]; HMGA1 (BioGRID) [PMID 35271311]; HMGN5 (BioGRID) [PMID 35271311]; HSPA5 (BioGRID) [PMID 36042349]; INO80C (BioGRID) [PMID 22939629]; LRRTM4 (BioGRID) [PMID 33961781]; MAX (BIND) [PMID 12808131]; MCF2L2 (IntAct/BioGRID) [PMID 28514442]; MECP2 (BioGRID) [PMID 35271311]; MTAP (BioGRID) [PMID 22863883]; NME1 (BioGRID) [PMID 22863883]; NUCKS1 (BioGRID) [PMID 35271311]; NUMA1 (BioGRID) [PMID 35271311]; PARP1 (BioGRID) [PMID 35271311]; PJA1 (IntAct/BioGRID) [PMID 28514442, 33961781]; POLE3 (IntAct/BioGRID/HPRD) [PMID 10880450, 21516116, 25416956, 26344197, 32296183, 33961781 and 1 more]; PTPN11 (BioGRID) [PMID 22863883]; RANBP17 (BioGRID) [PMID 33961781].
CHRAC1 interacts with RBBP7 (BioGRID) [PMID 22863883]; RNF214 (BioGRID) [PMID 33961781]; SLC35G2 (IntAct/BioGRID) [PMID 28514442]; SMARCA1 (BioGRID) [PMID 35271311]; SMARCA5 (BioGRID/HPRD) [PMID 10880450, 12434153, 14759371, 22939629, 26344197, 35271311 and 1 more]; SSRP1 (BioGRID) [PMID 35271311]; TALDO1 (BioGRID) [PMID 22863883]; TAS2R41 (IntAct/BioGRID) [PMID 28514442]; TFAP4 (BioGRID) [PMID 19505873]; THOP1 (BioGRID) [PMID 22863883]; TOP1 (BioGRID) [PMID 35271311]; UROD (BioGRID) [PMID 22863883]; XPC (BioGRID) [PMID 22939629]; XRCC5 (BioGRID) [PMID 21172662]; ZRANB1 (BioGRID) [PMID 35944360].
CHRAC1 is in a complex with BAZ1A (IntAct/CORUM) [PMID 10880450, 12434153, 14681455, 14759371]; POLE3 (IntAct/CORUM) [PMID 10880450, 12434153, 14681455, 14759371]; SMARCA5 (IntAct/CORUM) [PMID 10880450, 12434153, 14681455, 14759371].